# HP_ABNORMAL_CIRCULATING_ALBUMIN_CONCENTRATION

Organism: Homo sapiens
Source: MSigDB 2026.2.Hs, Human Phenotype Ontology

Abnormal circulating albumin concentration. Any deviation from the normal concentration of albumin in the blood circulation. []

Members (131):
- ACSL5 (acyl-CoA synthetase long chain family member 5)
- ACTN4 (actinin alpha 4)
- AHCY (adenosylhomocysteinase)
- ALB (albumin)
- ALG1 (ALG1 chitobiosyldiphosphodolichol beta-mannosyltransferase)
- ALG12 (ALG12 alpha-1,6-mannosyltransferase)
- ALG6 (ALG6 alpha-1,3-glucosyltransferase)
- ALG8 (ALG8 alpha-1,3-glucosyltransferase)
- ALG9 (ALG9 alpha-1,2-mannosyltransferase)
- ANKFY1 (ankyrin repeat and FYVE domain containing 1)
- ANLN (anillin, actin binding protein)
- AP1B1 (adaptor related protein complex 1 subunit beta 1)
- AP1S3 (adaptor related protein complex 1 subunit sigma 3)
- APOL1 (apolipoprotein L1)
- APTX (aprataxin)
- ARHGAP24 (Rho GTPase activating protein 24)
- ARHGDIA (Rho GDP dissociation inhibitor alpha)
- ATP7B (ATPase copper transporting beta)
- AVIL (advillin)
- B2M (beta-2-microglobulin)
- BMPR1A (bone morphogenetic protein receptor type 1A)
- CCBE1 (collagen and calcium binding EGF domains 1)
- CD2AP (CD2 associated protein)
- CD55 (CD55 molecule (Cromer blood group))
- COL4A3 (collagen type IV alpha 3 chain)
- COL7A1 (collagen type VII alpha 1 chain)
- COQ8B (coenzyme Q8B)
- CRB2 (crumbs cell polarity complex component 2)
- DAAM2 (dishevelled associated activator of morphogenesis 2)
- DCLRE1C (DNA cross-link repair 1C)
- DGAT1 (diacylglycerol O-acyltransferase 1)
- DGKE (diacylglycerol kinase epsilon)
- DGUOK (deoxyguanosine kinase)
- DHCR7 (7-dehydrocholesterol reductase)
- DSG1 (desmoglein 1)
- EIF2AK3 (eukaryotic translation initiation factor 2 alpha kinase 3)
- EMP2 (epithelial membrane protein 2)
- ERCC4 (ERCC excision repair 4, endonuclease catalytic subunit)
- FARSA (phenylalanyl-tRNA synthetase subunit alpha)
- FARSB (phenylalanyl-tRNA synthetase subunit beta)
- FN1 (fibronectin 1)
- FOXP3 (forkhead box P3)
- GAPVD1 (GTPase activating protein and VPS9 domains 1)
- GFM1 (G elongation factor mitochondrial 1)
- GPR35 (G protein-coupled receptor 35)
- IARS1 (isoleucyl-tRNA synthetase 1)
- IFNGR1 (interferon gamma receptor 1)
- IFT56 (intraflagellar transport 56)
- IL12A (interleukin 12A)
- IL12RB1 (interleukin 12 receptor subunit beta 1)
- IL36RN (interleukin 36 receptor antagonist)
- INF2 (inverted formin 2)
- IRF5 (interferon regulatory factor 5)
- IRF8 (interferon regulatory factor 8)
- ITGA3 (integrin subunit alpha 3)
- KANK2 (KN motif and ankyrin repeat domains 2)
- KRT14 (keratin 14)
- KRT5 (keratin 5)
- LAMA5 (laminin subunit alpha 5)
- LARS2 (leucyl-tRNA synthetase 2, mitochondrial)
- MAGI2 (membrane associated guanylate kinase, WW and PDZ domain containing 2)
- MAP2K1 (mitogen-activated protein kinase kinase 1)
- MICOS13 (mitochondrial contact site and cristae organizing system subunit 13)
- MMEL1 (membrane metalloendopeptidase like 1)
- MPI (mannose phosphate isomerase)
- MPV17 (mitochondrial inner membrane protein MPV17)
- MST1 (macrophage stimulating 1)
- MTTP (microsomal triglyceride transfer protein)
- MYO1E (myosin IE)
- MYO5B (myosin VB)
- NLRC4 (NLR family CARD domain containing 4)
- NPHS1 (NPHS1 adhesion molecule, nephrin)
- NPHS2 (NPHS2 stomatin family member, podocin)
- NRAS (NRAS proto-oncogene, GTPase)
- NUP107 (nucleoporin 107)
- NUP133 (nucleoporin 133)
- NUP160 (nucleoporin 160)
- NUP205 (nucleoporin 205)
- NUP37 (nucleoporin 37)
- NUP85 (nucleoporin 85)
- NUP93 (nucleoporin 93)
- OSGEP (O-sialoglycoprotein endopeptidase)
- PAX2 (paired box 2)
- PDSS2 (decaprenyl diphosphate synthase subunit 2)
- PET100 (PET100 cytochrome c oxidase chaperone)
- PIK3R5 (phosphoinositide-3-kinase regulatory subunit 5)
- PLCE1 (phospholipase C epsilon 1)
- PLD4 (phospholipase D family member 4)
- PLVAP (plasmalemma vesicle associated protein)
- PMM2 (phosphomannomutase 2)
- PNKP (polynucleotide kinase 3'-phosphatase)
- POLG2 (DNA polymerase gamma 2, accessory subunit)
- POU2AF1 (POU class 2 homeobox associating factor 1)
- PRF1 (perforin 1)
- PSKH1 (protein serine kinase H1)
- PTCRA (pre T cell antigen receptor alpha)
- PTEN (phosphatase and tensin homolog)
- PTPRO (protein tyrosine phosphatase receptor type O)
- RAG1 (recombination activating 1)
- RAG2 (recombination activating 2)
- RNF31 (ring finger protein 31)
- RNU7-1 (RNA, U7 small nuclear 1)
- SAR1B (secretion associated Ras related GTPase 1B)
- SCARB2 (scavenger receptor class B member 2)
- SEMA4D (semaphorin 4D)
- SETX (senataxin)
- SGPL1 (sphingosine-1-phosphate lyase 1)
- SH2D1A (SH2 domain containing 1A)
- SKIC3 (SKI3 subunit of superkiller complex)
- SLC25A13 (solute carrier family 25 member 13)
- SLCO2A1 (solute carrier organic anion transporter family member 2A1)
- SMAD4 (SMAD family member 4)
- SPIB (Spi-B transcription factor)
- STX11 (syntaxin 11)
- STXBP2 (syntaxin binding protein 2)
- SYK (spleen associated tyrosine kinase)
- TBC1D8B (TBC1 domain family member 8B)
- TCF4 (transcription factor 4)
- TDP1 (tyrosyl-DNA phosphodiesterase 1)
- TFAM (transcription factor A, mitochondrial)
- TKFC (triokinase and FMN cyclase)
- TNFSF15 (TNF superfamily member 15)
- TNPO3 (transportin 3)
- TRMU (tRNA mitochondrial 2-thiouridylase)
- TRPC6 (transient receptor potential cation channel subfamily C member 6)
- UNC13D (unc-13 homolog D)
- VPS33A (VPS33A core subunit of CORVET and HOPS complexes)
- WDR4 (WDR4 tRNA N7-guanosine methyltransferase non-catalytic subunit)
- WDR73 (WD repeat domain 73)
- WT1 (WT1 transcription factor)
- XIAP (X-linked inhibitor of apoptosis)

Exact source: HP:0012116
